Organism: Homo sapiens
Source: miEAA, NPInter precursor

microRNAs (1):
- hsa-mir-210

microRNA set: hsa-miR-185-3p
